Organism: Homo sapiens
Source: Probes & Drugs

Targets (4):
- GRK2 (G protein-coupled receptor kinase 2): cellular pActivity 8.21
- CDK2 (cyclin dependent kinase 2): cellular pActivity 6.89
- CCNE1 (cyclin E1): cellular pActivity 6.73
- CDK3 (cyclin dependent kinase 3): cellular pActivity 6.73

Compound: PD082654
